Organism: Homo sapiens
Source: ChEA3 tissue library, fibroblast
Content: genes co-expressed with the factor in samples of this tissue

Co-expressed genes (300):
CFLAR, NUFIP2, SMG1, MED13L, SAMD11P1, PEAK1, FAM241A, SFT2D2, SMG1P1, CDC42EP3P1, RP11-193I22.2, HNRNPA1P49, KIAA1328, ADAMTSL3, PARP15, RP11-98J23.1, TYRO3P, PPP1R26P1, TMEM212, SULT1B1, MIDN, CHD2, RP11-253M7.3, TIPARP, RASEF,
KRT18P57, RP11-192H23.4, MARCKSL1P1, SMAD4, TSSC2, SMAD2, DYRK1A, NFKBIZ, CFAP54, CYSLTR1, RYKP1, NOPCHAP1, MORC4, FRK, WDPCP, METTL21A, DNM1P51, BLOC1S6, RP11-17E4.1, KLF7, AMDHD1, FTO, RP11-445J14.1, FAM228B, EP300,
KPNA5, TANC2, TBX3, RBM33, SOCS3, NEDD4, SSTR1, YOD1, RP11-397P13.6, RP11-346C16.2, MT-ND5, TRA2B, HNRNPRP1, ATP9B, CCDC125, SETD5, ANKRD50, MIPOL1, CREBBP, CYP3A5, SLC38A9, TFAP2A, FSIP2, TMPPE, CDKN1B,
CTB-75G16.1, TPST2P1, ABHD17AP3, ORC6, RP11-39E3.4, TMEM45A, CRIPTOP6, MEX3C, SPRY4, ASB3, ZKSCAN8, REL, OR7E100P, ZNF532, PCNX1, MEGF11, ZNF687, ORC4, PPP1R15B, U2AF1, ABL2, MCL1, RBM12B, NR2C2, RUNX1,
RP11-239C9.1, RNF169, BBS5, C15orf40, TBC1D8B, RP11-848G14.5, MYSM1, VMP1, ASTN2, NFAT5, SLC4A7, GPATCH2L, RP13-672B3.5, SOD2, MED13, SLC25A39P1, RP11-567G24.1, SLC25A2, SLC2A3P4, MARK2P8, KANSL1, TUBB3P2, PDHA1P1, SMG1P3, ANKLE2,
RP11-635N19.2, WDFY2, HERC2P9, KYNU, RP11-823P9.3, RBMS1, CACNA1C, RP3-522J7.5, ZNF507, PABPC4L, GCSAM, ETS1, RP11-437B10.1, SMCR8, TIGD1, CDK12, INTU, SMAD7, SIPA1L1, DPY19L2P2, RP11-10O17.1, ZFP36L1, TMEM182, CLN5, KLF6,
FOSL2, SLFNL1, MTND4P12, AKAP13, ABI2, USP24, MED9, RASAL2, NSD1, ARHGAP5, LRIG2, WDFY3, FBXO30, YRDCP2, L2HGDH, ARID1A, RP11-136F16.2, BRD2, ODF2L, RNF213, PRDM2, FAM204CP, FEM1B, SERTAD2, SP1,
ZNF264, CHD6, RP4-756H11.4, SIN3A, TAOK1, MAML2, KRT18P31, LRP6, WTIP, UBXN7, SP3, TLE4, CITED2, SHROOM3, RPAP2, PURB, TNKS, RP11-56B16.1, KDM2A, MESTP1, RP11-188C12.2, JMJD1C, C4orf36, MYORG, SAMD4A,
MSL2, NUTF2P5, PDPR, PHLPP2, AMOTL2, ZSWIM4, WEE1, HIVEP1, ZBTB39, ARHGAP35, AL023806.1, BMPR1A, ICE1, CH17-472G23.4, KCNB1, HAPSTR1, DNMBP, ERVFRD-1, HLA-DQA1, AGO2, PTBP3, DDTP1, BRD1, MBTD1, WWC2,
ZNF621, KDM3A, TCF4, GSK3B, GPBP1L1, EID3, MAP3K12, PLEKHG6, CEP95, POGZ, TNRC6A, PDE4B, SRGAP2, B4GALNT2, RP11-278C7.2, DNAJC13, PDE1C, GOSR1, GJC1, NRG1, VCPIP1, DDX6, SETDB1, LRRC4, SOCS5,
CEP295NL, MTCO1P29, ERVW-1, ATXN1L, HIVEP2, MTCYBP3, SFSWAP, MTCL2, SEC14L1, FRYL, STK35, TRIO, USP9X, AK3P5, MTCYBP18, RP11-974F13.5, ARHGAP21, PIKFYVE, QKI, SPDYE16, PRR14L, RFX7, GNE, ZNF746, KANK1,
AC008522.1, MTCL1, HERC2, DIDO1, BNIP3P8, LRCH3, CREBZF, PRMT1P1, TEP1, KIF13A, SZT2, NF1, KNOP1P2, NBPF10, LATS2, PPP1R3B, ZBTB12BP, FEZ2, UTRN, RABGAP1L, DOCK7, FRMD6, AL136097.1, CEP192, PSMD10P1

Transcription factor: ZNF217 (zinc finger protein 217)
